Organism: Homo sapiens
Source: Enrichr library BioPlex 2017
Set type: proteins that physically interact with the named protein or belong to its complex
Resource: http://bioplex.hms.harvard.edu/

Genes (18):
- SLC4A8 (solute carrier family 4 member 8)
- GPR21 (G protein-coupled receptor 21)
- ADAM2 (ADAM metallopeptidase domain 2)
- ATP2B2 (ATPase plasma membrane Ca2+ transporting 2)
- ADAM21 (ADAM metallopeptidase domain 21)
- IPPK (inositol-pentakisphosphate 2-kinase)
- FRMD3 (FERM domain containing 3)
- CLEC2D (C-type lectin domain family 2 member D)
- ADAM30 (ADAM metallopeptidase domain 30)
- TSPAN2 (tetraspanin 2)
- RETREG3 (reticulophagy regulator family member 3)
- TSPAN5 (tetraspanin 5)
- ADGRG5 (adhesion G protein-coupled receptor G5)
- DLK2 (delta like non-canonical Notch ligand 2)
- ADAM32 (ADAM metallopeptidase domain 32)
- PRRT2 (proline rich transmembrane protein 2)
- GABRG2 (gamma-aminobutyric acid type A receptor subunit gamma2)
- CHRND (cholinergic receptor nicotinic delta subunit)

Gene set: LCLAT1
